regulation of lymphocyte apoptotic process (GO:0070228)
Homo sapiens, miEAA, GO Annotations indirect mature

microRNAs (18):
- hsa-miR-1227-3p
- hsa-miR-1827
- hsa-miR-1910-3p
- hsa-miR-2467-3p
- hsa-miR-3612
- hsa-miR-377-5p
- hsa-miR-4252
- hsa-miR-4257
- hsa-miR-4537
- hsa-miR-455-3p
- hsa-miR-4695-5p
- hsa-miR-6086
- hsa-miR-6499-3p
- hsa-miR-650
- hsa-miR-6511a-5p
- hsa-miR-6516-5p
- hsa-miR-665
- hsa-miR-6840-3p
